Organism: Candida albicans SC5314
Source: Gene Ontology annotations
Aspect: biological process
Evidence codes: IMP mutant phenotype

Genes annotated directly (1):
- MTW1 (MIND complex subunit): acts upstream of or within, IMP PMID:21276093

Further genes annotated to more specific terms (6):
CAALFM_C407080CA CAALFM_CR01070WA CAALFM_CR07220CA DYN1 KAR9 NIP100

GO term: spindle localization
Any process in which is the spindle is transported to, and/or maintained in, a specific location.
Identifier: GO:0051653
Synonyms: establishment and maintenance of spindle localization; spindle localisation
Parent terms: is a cell cycle process; is a organelle localization
Child terms with annotated genes: establishment of spindle localization (6)
